# vesicle membrane (GO:0012506)

Organism: Gallus gallus
Source: miEAA, GO Annotations indirect mature

microRNAs (1):
- gga-miR-2131-5p
